plasma membrane raft
Saccharomyces cerevisiae S288C, Gene Ontology annotations

A membrane raft that is part of the plasma membrane.

Identifier: GO:0044853
Parent terms: is a membrane raft; is a plasma membrane region
Child terms with annotated genes: eisosome membrane domain/MCC (1)
Aspect: cellular component
Evidence codes: IDA direct assay

Genes annotated directly (1):
- TAT2 (aromatic amino acid transmembrane transporter TAT2): is active in, IDA PMID:40601413

Further genes annotated to more specific terms (1):
XRN1
